GO term: transcription elongation by RNA polymerase I
Species: Mus musculus
Database: Gene Ontology annotations
Description: The extension of an RNA molecule after transcription initiation and promoter clearance at an RNA polymerase I specific promoter by the addition of ribonucleotides catalyzed by RNA polymerase I.
Identifier: GO:0006362
Synonyms: RNA elongation from Pol I promoter; transcription elongation from RNA polymerase I promoter
Parent terms: is a DNA-templated transcription elongation; part of transcription by RNA polymerase I
Aspect: biological process
Evidence codes: EXP inferred from experiment; IBA biological aspect of ancestor; IDA direct assay; IEA electronic annotation; IMP mutant phenotype; ISO sequence orthology

Genes annotated directly (8):
- Ercc2 (excision repair cross-complementing rodent repair deficiency, complementation group 2): acts upstream of or within, IMP PMID:23562818
- Ercc3 (excision repair cross-complementing rodent repair deficiency, complementation group 3): acts upstream of or within, EXP PMID:23562818
- Ercc6 (excision repair cross-complementing rodent repair deficiency, complementation group 6): acts upstream of or within, IMP PMID:23562818
- Gtf2h5 (general transcription factor IIH, polypeptide 5): acts upstream of or within, IMP PMID:23562818
- Polr1g (RNA polymerase I subunit G): involved in, ISO
- Polr2k (polymerase (RNA) II (DNA directed) polypeptide K): involved in, ISO
- Polr2l (polymerase (RNA) II (DNA directed) polypeptide L): involved in, ISO
- Ubtf (upstream binding transcription factor, RNA polymerase I): acts upstream of or within, IDA PMID:23562818

Genes annotated directly: involved in, IEA; ISO (5):
- Polr1a (polymerase (RNA) I polypeptide A)
- Polr1c (polymerase (RNA) I polypeptide C)
- Polr1h (RNA polymerase I subunit H)
- Polr2f (polymerase (RNA) II (DNA directed) polypeptide F)
- Polr2h (polymerase (RNA) II (DNA directed) polypeptide H)

Genes annotated directly: involved in, IBA; IEA; ISO (5):
Polr1b Polr1d Polr1e Polr1f Polr2e
